velocardiofacial syndrome
Xenopus laevis, Alliance of Genome Resources disease annotations

A chromosomal deletion disease that has material basis in da 1.5- to 3.0-Mb hemizygous deletion of chromosome 22q11.2 and that is characterized by variable developmental problems and schizoid features. Haploinsufficiency of the TBX1 gene in particular is responsible for most of the physical malformations.

Identifier: DOID:12583
Synonyms: CHROMOSOME 22q11.2 DELETION SYNDROME; conotruncal anomaly face syndrome/velocardiofacial syndrome; deletion 22q11.2 syndrome; Shprintzen syndrome; Shprintzen VCF syndrome; VCFS
Parent terms: is a 22q11 Deletion Syndrome
Evidence codes: IEA electronic annotation

Associated genes (2):
- tbx1.L (T-box 1 L homeolog): implicated via orthology, IEA based on TBX1 (Hsa)
- tbx1.S (T-box 1 S homeolog): implicated via orthology, IEA based on TBX1 (Hsa)
